# PF-382 (part 2 of 2)

Organism: Homo sapiens
Source: Harmonizome dataset COSMIC Cell Line Gene Mutation Profiles
Set type: cell line
Association: gene-cell line associations by mutation of gene in cell line
Measurement: gene mutation by data aggregation

Genes, continued:
MTMR7, MTOR, MTX1, MUC1, MUC12, MUC13, MUC16, MUC19, MUC2, MUC3A, MUC3B, MUC4, MUC5AC, MUC5B, MUC6, MUS81, MUSK, MVD, MYBBP1A, MYBPH, MYC, MYCBP2, MYEOV, MYH14, MYH2,
MYH3, MYH4, MYH7, MYH7B, MYH9, MYLK, MYO10, MYO19, MYO1A, MYO1C, MYO1D, MYO1F, MYO1G, MYO3A, MYO5A, MYO5B, MYO7A, MYO7B, MYO9B, MYOCD, MYORG, MYT1L, N4BP2, N4BP2L1, NAA10,
NAA30, NAALADL2, NACA, NACC1, NADK, NAGA, NAGK, NAP1L1, NAT1, NAV2, NBAS, NBEA, NCAM1, NCAM2, NCAPD2, NCAPD3, NCAPG2, NCBP2L, NCCRP1, NCEH1, NCF1, NCKAP5, NCOA2, NCOR1, NCOR2,
NCS1, NDE1, NDST2, NDST3, NDST4, NDUFA9, NEB, NECAB1, NECAB2, NECTIN1, NECTIN3, NEFH, NEGR1, NEIL2, NEK1, NEK10, NEK11, NEK8, NEK9, NELFCD, NEMF, NES, NET1, NEU1, NEU3,
NEURL4, NEUROD2, NEUROG2, NF1, NFASC, NFAT5, NFATC1, NFATC2, NFATC4, NFE2L1, NFIX, NFS1, NGF, NHLRC2, NHS, NID1, NID2, NINL, NIPAL3, NISCH, NKD2, NKX2-2, NLGN2, NLRP10, NLRP14,
NLRP3, NLRP7, NMNAT1, NMT2, NMU, NMUR2, NNT, NOC2L, NOD1, NOL11, NOS2, NOTCH1, NOTCH3, NOTCH4, NOVA1, NOX3, NOX5, NOXO1, NPBWR1, NPC1L1, NPFFR2, NPHP3, NPHP4, NPR3, NQO1,
NR0B1, NR2E1, NR2F1, NR2F6, NRAS, NRG1, NRXN1, NRXN2, NSD1, NSD2, NSRP1, NSUN5P2, NTHL1, NTM, NTMT2, NTN4, NTRK2, NTRK3, NUAK1, NUCB2, NUDT21, NUFIP2, NUMA1, NUMB, NUP160,
NUP188, NUP214, NUP42, NUP43, NUP54, NUP85, NUP88, NUP93, NUP98, NUTM2G, NVL, NWD1, NWD2, NXF3, NXPH3, NYNRIN, NYX, OBSCN, OCA2, OCLN, ODF2, OGDH, OGDHL, OGN, OLFM1,
OLFML2B, ONECUT1, OPA1, OPLAH, OPRK1, OPTC, OR10C1, OR10K2, OR11H4, OR11L1, OR13H1, OR14I1, OR1B1, OR2A12, OR2A14, OR2C3, OR2D2, OR2H2, OR2M2, OR2M5, OR2T12, OR2T6, OR3A2, OR4F15, OR4K2,
OR51B2, OR51G2, OR51I2, OR52D1, OR52I2, OR52K1, OR52R1, OR52W1, OR5H15, OR5L2, OR5P2, OR5T2, OR6N2, OR6Q1, OR6T1, OR7A17, OR7D4, OR8A1, OR8K1, OSBPL10, OSBPL11, OSBPL3, OSGIN2, OSR1, OSTF1,
OTOG, OTOGL, OTOP3, OTUD7B, OVCH1, OVGP1, OVOL1, OXSR1, P2RX3, P2RY13, P2RY6, P3H3, P4HA2, PABPC1, PABPC5, PACSIN2, PACSIN3, PADI2, PADI3, PALS2, PAM16, PAMR1, PANX1, PAPLN, PAPPA,
PAPPA2, PARD6B, PARD6G, PARP11, PARP12, PARP2, PARP4, PARS2, PAX1, PAX5, PBRM1, PBX1, PBX3, PCBP4, PCCA, PCDH15, PCDH17, PCDH18, PCDH19, PCDH7, PCDH8, PCDH9, PCDHA1, PCDHA10, PCDHA11,
PCDHA12, PCDHA13, PCDHA3, PCDHA4, PCDHB1, PCDHB11, PCDHB13, PCDHB15, PCDHB16, PCDHB18P, PCDHB2, PCDHB3, PCDHB6, PCDHB8, PCDHGA1, PCDHGA10, PCDHGA3, PCDHGA8, PCDHGA9, PCDHGB3, PCDHGB4, PCDHGB6, PCDHGB7, PCDHGC3, PCF11,
PCIF1, PCLO, PCM1, PCNT, PCNX1, PCNX3, PCSK5, PCYOX1, PCYOX1L, PDCD4, PDE1C, PDE2A, PDE4A, PDE4C, PDE4DIP, PDHA1, PDIA3, PDIA6, PDLIM2, PDP1, PDP2, PDPN, PDS5A, PDS5B, PDXDC1,
PDZD2, PDZD4, PDZRN3, PEAR1, PEG3, PER1, PEX12, PEX14, PEX5, PFDN1, PGAM2, PGAM4, PGAM5, PGAP1, PGAP2, PGAP6, PGM1, PHACTR2, PHACTR3, PHC1, PHC1P1, PHF10, PHF23, PHF7, PHKA1,
PHKA2, PHKB, PHLDA2, PHLDB2, PHRF1, PHYHIP, PI4KA, PI4KB, PIAS1, PICK1, PID1, PIGQ, PIGR, PIK3C2B, PIK3R1, PIK3R5, PIM2, PINK1, PIP4K2B, PIP4K2C, PIP5K1C, PITPNA, PITPNM1, PITPNM2, PKD1,
PKD2L1, PKDREJ, PKHD1, PKHD1L1, PKN1, PKN3, PKP1, PKP2, PKP4, PLA1A, PLA2G4E, PLA2G6, PLCB2, PLCD4, PLCL1, PLD3, PLEC, PLEKHA1, PLEKHA5, PLEKHA7, PLEKHG1, PLEKHG2, PLEKHG4B, PLEKHH2, PLEKHM1,
PLEKHN1, PLG, PLK2, PLK3, PLOD2, PLPP4, PLPPR4, PLS1, PLS3, PLSCR3, PLTP, PLXNA3, PLXNA4, PLXNB1, PLXNB2, PLXNC1, PLXND1, PM20D1, PMM1, PNKD, PNMA5, PODNL1, POLD1, POLD3, POLE,
POLG, POLI, POLQ, POLR1A, POLR1B, POLR2A, POLR3E, POM121, POMGNT1, POPDC3, POTED, POTEG, POTEH, POU2F1, POU2F2, POU4F2, POU6F2, PPARD, PPEF2, PPFIA1, PPFIA2, PPFIA3, PPFIBP1, PPM1A, PPM1E,
PPOX, PPP1CA, PPP1R21, PPP1R3A, PPP1R8, PPP1R9A, PPP2R1A, PPP2R3A, PPP2R5C, PPP2R5D, PPP4R3B, PPP6R1, PPP6R2, PPP6R3, PPRC1, PPT1, PPWD1, PRAM1, PRDM9, PRDX4, PRELP, PREX1, PREX2, PRG4, PRKACG,
PRKAR1A, PRKAR2B, PRKCD, PRKCE, PRKCI, PRKD2, PRKD3, PRKG1, PRKN, PRKX, PRLH, PRMT1, PROKR1, PROX1, PRPF38B, PRPF6, PRR14, PRRC2A, PRSS3, PRSS50, PRTN3, PRXL2B, PSAP, PSG1, PSG2,
PSG6, PSKH1, PSMA2, PSMA3, PSMA5, PSMC2, PSMD1, PSMD5, PSME1, PTBP2, PTCHD1, PTEN, PTGDR, PTGDS, PTGER3, PTGFR, PTGS2, PTK7, PTPN13, PTPN21, PTPN22, PTPN23, PTPN4, PTPN6, PTPRE,
PTPRG, PTPRJ, PTPRK, PTPRR, PTPRT, PTPRU, PTPRZ1, PTTG1, PUM2, PUM3, PUS1, PUS10, PXDN, PYGB, PYGM, PYROXD1, QRFPR, QSOX1, RAB10, RAB19, RAB1A, RAB1B, RAB33B, RAB35, RAB38,
RAB40AL, RAB40B, RABGEF1, RABGGTB, RABL2A, RACGAP1, RACK1, RAD18, RAD50, RAD51, RAD54L, RAD54L2, RAI1, RALGAPA2, RALGDS, RALGPS1, RALGPS2, RAMP2, RANBP1, RANBP9, RAP1B, RAP1GAP2, RAPGEF3, RAPGEF4, RAPGEF6,
RAPSN, RASA1, RASD1, RASD2, RASGEF1C, RASGRF1, RASGRF2, RASGRP1, RASSF4, RB1CC1, RBAK, RBFOX2, RBM12B, RBM15, RBM15B, RBM19, RBM20, RBM26, RBM27, RBM4B, RBMS3, RBMXL3, RBPJL, RBSN, RC3H1,
RCAN1, RCC2, RCE1, RCN3, RCOR2, RDH8, RECQL4, REPIN1, REPS1, REPS2, RERGL, REV1, REV3L, REXO1, RFC1, RFLNB, RFPL3, RFPL4B, RFX1, RFX6, RFX7, RFXANK, RGMB, RGP1, RGPD3,
RGS12, RGS22, RGS3, RGS6, RHBDF1, RHBDL1, RHBDL3, RHBG, RHCG, RHO, RHOB, RHOD, RHOT1, RHOU, RHPN2, RIC1, RIC8B, RIDA, RIF1, RIMS1, RIN2, RIPK1, RIPK3, RIPK4, RIPOR1,
RIPOR2, RLN2, RNASE6, RNASE8, RNASEH2A, RNASEL, RNF10, RNF123, RNF133, RNF157, RNF169, RNF17, RNF183, RNF213, RNF216, RNF34, RNF43, ROBO1, ROBO2, ROBO3, ROPN1, ROR2, RORC, RP1, RP1L1,
RPE65, RPGR, RPGRIP1, RPGRIP1L, RPL11, RPL13A, RPL15, RPL32P3, RPL36A, RPRD2, RPRM, RPS6KA2, RPS6KA4, RPS6KB2, RPTOR, RPUSD3, RPUSD4, RRBP1, RREB1, RRN3, RS1, RSBN1L, RSPH10B2, RSPO2, RSRC2,
RTN2, RTN3, RTTN, RUNDC3A, RUVBL2, RXFP3, RXFP4, RYK, RYR1, RYR2, RYR3, S1PR3, SACK1H, SACS, SAE1, SAFB, SALL2, SALL3, SALL4, SAMD7, SANBR, SAP130, SARM1, SART3, SATB2,
SAXO1, SAXO6, SBF1, SBNO2, SCAF4, SCAMP2, SCAND1, SCAND3, SCAP, SCARB1, SCARF1, SCEL, SCFD2, SCN11A, SCN2A, SCN3A, SCN4A, SCN5A, SCN8A, SCPEP1, SCRIB, SCUBE1, SCYL1, SDC1, SDK1,
SDK2, SEC14L3, SEC14L4, SEC16A, SEC22C, SEC24A, SEC24B, SEC31A, SEC31B, SEC62, SECISBP2, SEL1L, SEMA3D, SEMA3F, SEMA4C, SEMA6A, SEMG2, SENP1, SENP6, SENP7, SEPHS2, SEPTIN1, SEPTIN5, SEPTIN6, SEPTIN9,
SERPINA1, SERPINA6, SERPINA9, SERPINB13, SERPINB5, SERPIND1, SERPINF1, SETBP1, SETD1A, SETD2, SETD3, SETD5, SETDB1, SEZ6, SF3A1, SF3B3, SFRP2, SGIP1, SGMS2, SGPL1, SGSM1, SGSM3, SGTA, SH3BP4, SH3GL1,
SH3TC2, SHD, SHISA2, SHISA5, SHISA6, SHISAL1, SHOC2, SHROOM1, SHROOM2, SIGLEC11, SIL1, SIN3B, SIPA1L2, SIRPA, SIT1, SKAP2, SKIC3, SKOR1, SLAIN2, SLAMF6, SLC12A2, SLC12A3, SLC12A6, SLC12A7, SLC13A2,
SLC13A5, SLC14A2, SLC16A1, SLC16A2, SLC16A4, SLC16A6, SLC16A7, SLC18A2, SLC1A5, SLC1A6, SLC20A1, SLC22A1, SLC22A11, SLC22A13, SLC22A5, SLC23A1, SLC23A2, SLC25A14, SLC25A21, SLC25A22, SLC25A3, SLC25A37, SLC25A46, SLC25A48, SLC26A1,
SLC26A10P, SLC26A5, SLC26A6, SLC27A2, SLC27A3, SLC29A2, SLC2A13, SLC2A3, SLC30A4, SLC30A7, SLC33A1, SLC34A2, SLC35B1, SLC35D2, SLC35E1, SLC35F1, SLC35F4, SLC36A1, SLC36A3, SLC38A12, SLC38A9, SLC39A3, SLC39A4, SLC44A2, SLC46A2,
SLC47A1, SLC48A1, SLC4A1, SLC4A2, SLC4A3, SLC4A4, SLC4A5, SLC4A7, SLC52A2, SLC5A1, SLC5A7, SLC6A1, SLC6A13, SLC6A14, SLC6A15, SLC6A17, SLC6A6, SLC75A1, SLC7A10, SLC7A9, SLC8A1, SLC8A3, SLC9A4, SLC9A8, SLC9A9,
SLC9C2, SLCO1B3, SLCO2A1, SLCO4A1, SLCO5A1, SLCO6A1, SLF1, SLF2, SLFN11, SLIT1, SLIT3, SLITRK5, SLTM, SLX4, SMAD9, SMARCA1, SMARCA4, SMARCA5, SMARCD3, SMC3, SMC4, SMC6, SMCHD1, SMCR8, SMG1,
SMOC2, SMTNL2, SNAI1, SNAP25, SNAPC4, SND1, SNRNP200, SNRNP40, SNRPD2, SNX1, SNX18, SNX20, SNX21, SNX9, SOCS5, SOCS6, SOHLH1, SON, SORBS1, SOS2, SOWAHB, SOX11, SOX14, SOX15, SOX17,
SOX30, SOX9, SP1, SP140, SP2, SPACA1, SPATA13, SPATA2, SPATA20, SPATA8, SPECC1L, SPEG, SPHK2, SPHKAP, SPMAP2, SPNS3, SPOP, SPRR2D, SPRR4, SPRYD3, SPSB2, SPTA1, SPTAN1, SPTBN1, SPTBN2,
SPTBN5, SPTY2D1, SRCAP, SRGAP1, SRGAP2, SRP72, SRPK1, SRPK3, SRPRB, SRRD, SRRM2, SSH2, SSR4, SSTR3, SSTR5, SSX2IP, ST13, ST18, ST3GAL1, ST3GAL3, ST3GAL5, STAB1, STAG2, STAG3, STAG3L4,
STAM2, STARD13, STARD3, STARD8, STAT3, STAT5A, STAU1, STC2, STIM2, STIMATE, STK25, STK26, STK32A, STK32B, STMN3, STON1-GTF2A1L, STOX1, STOX2, STRBP, STRN3, STS, STX10, STX17, STX5, STXBP5,
STYXL2, SUCLA2, SUCNR1, SUFU, SULT1B1, SUMF1, SUMO1, SUN1, SUN3, SUPT16H, SUPT6H, SUPT7L, SUSD4, SUZ12, SV2C, SVEP1, SYBU, SYK, SYNE1, SYNE2, SYNE3, SYNGAP1, SYNM, SYNPO2L, SYNPR,
SYNRG, SYS1, SYT1, SYT15, SYT8, SYTL5, TACC3, TAF3, TAF4, TAF6, TAF6L, TAF7, TAF7L, TAFA3, TANC1, TANGO6, TAOK1, TAOK3, TAP2, TAPT1, TARBP1, TARS2, TAS1R2, TAS2R13, TAS2R7,
TASP1, TAT, TBC1D19, TBC1D22A, TBC1D25, TBC1D3, TBC1D4, TBC1D8, TBCD, TBK1, TBKBP1, TBL1XR1, TBL2, TBL3, TBR1, TBX1, TBX4, TCEA2, TCF7, TCHH, TCHHL1, TCL1B, TCOF1, TDP1, TDRD6,
TEAD1, TEAD4, TECPR2, TECR, TECTB, TEKT2, TENM1, TENM2, TESK1, TESK2, TET1, TET3, TEX101, TEX11, TEX2, TFAP2B, TFAP2D, TFE3, TFF2, TFPI2, TFRC, TGFB1, TGFB2, TGFBI, TGFBRAP1,
TGM1, TGM5, TGM6, TGM7, THAP8, THBS1, THBS3, THBS4, THEM4, THNSL1, THNSL2, THOC2, THOP1, THSD7A, THSD7B, TIA1, TIAL1, TIAM1, TICAM1, TICAM2, TIE1, TIGD3, TIMM8A, TINAG, TIPARP,
TKFC, TKTL2, TLCD3B, TLE2, TLE4, TLE5, TLE6, TLN1, TLR2, TLR7, TLR8, TLX3, TM6SF2, TMC2, TMCC2, TMCO4, TMCO5A, TMEM106A, TMEM116, TMEM120B, TMEM131, TMEM131L, TMEM132B, TMEM132D, TMEM144,
TMEM161A, TMEM165, TMEM214, TMEM216, TMEM231, TMEM255A, TMEM255B, TMEM45B, TMEM50B, TMEM63A, TMEM67, TMEM87A, TMEM98, TMF1, TMPO, TMPRSS4, TMT1B, TMX3, TNC, TNFAIP1, TNFAIP3, TNFRSF10B, TNFRSF18, TNFRSF21, TNFRSF9,
TNFSF13, TNIK, TNIP1, TNKS, TNKS2, TNN, TNNI3, TNPO2, TNR, TNRC6A, TNRC6B, TNRC6C, TNS1, TNS4, TOM1L2, TOMM6, TONSL, TOP3A, TOP3B, TOPBP1, TP53, TP53BP2, TPBG, TPI1, TPK1,
TPO, TPP2, TPX2, TRA2A, TRAIP, TRAK1, TRAK2, TRAM1L1, TRAM2, TRANK1, TRAPPC4, TREX1, TRHR, TRIM22, TRIM24, TRIM27, TRIM33, TRIM46, TRIM5, TRIM55, TRIM56, TRIM66, TRIM67, TRIM7, TRIO,
TRIOBP, TRIP11, TRIP12, TRMT10A, TRMT2A, TRMU, TRNT1, TRPC7, TRPM1, TRPM2, TRPM3, TRPM4, TRPM5, TRPV2, TRPV3, TRPV4, TRPV5, TRRAP, TSC2, TSEN2, TSGA10, TSPAN1, TSPAN33, TSPAN6, TTBK1,
TTC16, TTC17, TTC31, TTC38, TTC39C, TTF2, TTK, TTL, TTLL10, TTLL13, TTLL2, TTLL4, TTLL8, TTLL9, TTN, TUBA1A, TUBAL3, TUBB3, TUBGCP5, TUBGCP6, TUFM, TULP4, TUSC3, TUT1, TXNDC12,
TXNIP, TXNRD1, TYK2, TYMP, U2SURP, UACA, UAP1, UBA7, UBALD2, UBE2C, UBE2D1, UBE2O, UBE3C, UBN1, UBQLNL, UBR1, UBR2, UBR4, UBTF, UCP2, UFSP2, UGGT2, UHMK1, ULK2, UMODL1,
UNC13A, UNC13B, UNC45B, UNC5A, UNC5B, UNC79, UNC80, UNC93A, UNKL, UPF1, UPF2, UPF3B, UPK2, URB1, USF3, USH1C, USP10, USP17L2, USP2, USP20, USP22, USP24, USP26, USP32, USP34,
USP35, USP36, USP38, USP42, USP48, USP5, USP54, USP6, USP8, UTP20, UTS2, VAC14, VAMP1, VAPA, VARS1, VAT1L, VAV1, VAV2, VAX2, VCAN, VCL, VCP, VCX, VGF, VIPAS39,
VKORC1L1, VMO1, VPS13A, VPS13B, VPS37A, VPS4A, VPS52, VPS53, VPS72, VSIG2, VTN, VWA3B, VWA5B1, VWF, WAPL, WARS2, WASF3, WDFY1, WDFY4, WDR11, WDR17, WDR20, WDR24, WDR31, WDR41,
WDR43, WDR53, WDR55, WDR81, WDR82, WDR87, WEE1, WIPF1, WIPF2, WIPI1, WIZ, WNT10A, WNT10B, WNT16, WNT3, WNT5A, WRNIP1, WSCD1, WTIP, WWC3, XCL1, XDH, XIRP2, XKR4, XKR6,
XPC, XPNPEP2, XPO1, XPO7, XRRA1, YBEY, YLPM1, YPEL4, YY2, ZBED4, ZBTB10, ZBTB11, ZBTB12, ZBTB26, ZBTB34, ZBTB41, ZBTB43, ZC3H14, ZC3H6, ZC3H7A, ZC3H7B, ZCCHC14, ZCCHC7, ZDHHC11, ZDHHC14,
ZEB1, ZER1, ZFAND4, ZFAT, ZFC3H1, ZFHX3, ZFHX4, ZFP1, ZFP14, ZFP30, ZFP64, ZFP69, ZFPM2, ZFR2, ZFYVE26, ZFYVE9, ZGPAT, ZHX2, ZIC1, ZIC3, ZIC4, ZIM2, ZKSCAN2, ZKSCAN8, ZMIZ1,
ZMYND11, ZMYND12, ZMYND15, ZNF124, ZNF132, ZNF142, ZNF16, ZNF169, ZNF181, ZNF221, ZNF222, ZNF223, ZNF225, ZNF227, ZNF232, ZNF236, ZNF248, ZNF25, ZNF250, ZNF26, ZNF267, ZNF284, ZNF3, ZNF300, ZNF317,
ZNF324, ZNF331, ZNF335, ZNF337, ZNF345, ZNF346, ZNF354A, ZNF354C, ZNF365, ZNF366, ZNF382, ZNF385B, ZNF394, ZNF407, ZNF41, ZNF432, ZNF440, ZNF445, ZNF45, ZNF462, ZNF467, ZNF473, ZNF484, ZNF488, ZNF496,
ZNF497, ZNF513, ZNF536, ZNF544, ZNF550, ZNF563, ZNF569, ZNF585A, ZNF592, ZNF594, ZNF597, ZNF598, ZNF609, ZNF610, ZNF615, ZNF618, ZNF627, ZNF629, ZNF630, ZNF638, ZNF644, ZNF649, ZNF654, ZNF66, ZNF660,
ZNF667, ZNF668, ZNF670, ZNF679, ZNF729, ZNF737, ZNF76, ZNF764, ZNF777, ZNF783, ZNF785, ZNF791, ZNF800, ZNF804B, ZNF805, ZNF821, ZNF831, ZNF835, ZNF836, ZNF839, ZNF841, ZNF85, ZNF850, ZNF860, ZNF91,
ZNFX1, ZNHIT3, ZNRF3, ZP2, ZP4, ZSCAN16, ZSCAN21, ZSCAN5A, ZSCAN5DP, ZSWIM4, ZSWIM6, ZYG11A, ZYG11B, ZZEF1, ZZZ3
